# rhabdoid tumor predisposition syndrome 1

Organism: Xenopus tropicalis
Source: Alliance of Genome Resources disease annotations
Evidence codes: IEA electronic annotation

A rhabdoid tumor predisposition syndrome that has material basis in heterozygous germline mutation in the SMARCB1 gene on chromosome 22q11.

Associated genes (1):
- smarcb1 (SWI/SNF related BAF chromatin remodeling complex subunit B1): implicated via orthology, IEA based on SMARCB1 (Hsa)

Identifier: DOID:0070618
Synonyms: Brain Tumor, Posterior Fossa, of Infancy, Familial; RTPS1
Parent terms: is a rhabdoid tumor predisposition syndrome
